# positive regulation of DNA repair

Organism: Canis lupus familiaris
Source: Gene Ontology annotations
Aspect: biological process
Evidence codes: IBA biological aspect of ancestor; IEA electronic annotation

Any process that activates or increases the frequency, rate or extent of DNA repair.

Genes annotated directly: involved in, IEA (32):
ABRAXAS1 ACTL6A ACTR8 BABAM1 BABAM2 BRCA1 CCDC117 CEBPG DHX9 EGFR EYA4 FGF10 FUNDC2 INO80 INO80C INO80D LOC119877539 LOC610150 NFRKB NPAS2 PCNA PRKCD RNF168 RPS3 RUVBL1
RUVBL2 SMCHD1 TFPT TMEM161A TRIM28 WRAP53 YY1

Genes annotated directly: involved in, IBA; IEA (4):
- EYA1 (EYA transcriptional coactivator and phosphatase 1)
- EYA2 (EYA transcriptional coactivator and phosphatase 2)
- EYA3 (EYA transcriptional coactivator and phosphatase 3)
- UIMC1 (ubiquitin interaction motif containing 1)

Further genes annotated to more specific terms (41):
MRGBP PRMT1 SLF1 EP400 HDAC10 CREBBP MAD2L2 MORF4L2 MGMT PNKP SHLD1 FANCB HMGB1 RAD50 DYRK1A PELI1 ZCWPW1 SPIRE1 SKP2 PARP3 CYREN RIF1 MBTD1 MRE11 OOEP
LOC119868036 SIRT6 ING3 DMAP1 SPIRE2 PARP1 FOXM1 BRD8 VPS72 ATM PRKCG EPC2 HDGFL2 SLF2 KMT5C PRKDC

Identifier: GO:0045739
Synonyms: up regulation of DNA repair; up-regulation of DNA repair; upregulation of DNA repair
Parent terms: is a regulation of DNA repair; is a positive regulation of response to stimulus; is a positive regulation of DNA metabolic process
Regulates: positively regulates DNA repair
Child terms with annotated genes: positive regulation of mismatch repair (3); positive regulation of base-excision repair (1); positive regulation of double-strand break repair (43)
